Organism: Homo sapiens
Source: Human Phenotype Ontology gene annotations

Genes with this phenotype in their diseases (12):
- SPTB (spectrin beta, erythrocytic): hereditary spherocytosis type 2 (OMIM:616649, 3/3)
- SAR1B (secretion associated Ras related GTPase 1B): Chylomicron retention disease (ORPHA:71, very rare)
- PANK2 (pantothenate kinase 2): pantothenate kinase-associated neurodegeneration (OMIM:234200, 6/66)
- APOB (apolipoprotein B): familial hypobetalipoproteinemia 1 (OMIM:615558, 3/3)
- XK (X-linked Kx blood group antigen, Kell and VPS13A binding protein): XK-related neurodegenerative disease (OMIM:300842, 22/22)
- CAD (carbamoyl-phosphate synthetase 2, aspartate transcarbamylase, and dihydroorotase): developmental and epileptic encephalopathy, 50 (OMIM:616457, 1/1)
- CYP4F22 (cytochrome P450 family 4 subfamily F member 22): autosomal recessive congenital ichthyosis 5 (OMIM:604777)
- VPS13A (vacuolar protein sorting 13 homolog A): VPS13A-related neurodegenerative disease (OMIM:200150, 2/2); Choreoacanthocytosis (ORPHA:2388, frequent)
- KCNN4 (potassium calcium-activated channel subfamily N member 4): dehydrated hereditary stomatocytosis 2 (OMIM:616689, 3/3)
- GATA1 (GATA binding protein 1): thrombocytopenia, X-linked, with or without dyserythropoietic anemia (OMIM:300367)
- TOR1A (torsin family 1 member A): arthrogryposis multiplex congenita 5 (OMIM:618947, 1/1)
- MTTP (microsomal triglyceride transfer protein): Abetalipoproteinemia (ORPHA:14, very frequent); abetalipoproteinemia (OMIM:200100)

Phenotype: Acanthocytosis
Acanthocytosis is a type of poikilocytosis characterized by the presence of spikes on the cell surface. The cells have an irregular shape resembling many-pointed stars.
Identifier: HP:0001927
Synonyms: Acanthocytes; Red cell acanthocytosis
Parent terms: is a Poikilocytosis
